perivitelline space
Mus musculus, Gene Ontology annotations

The space between the membrane of an oocyte and a surrounding membranous structure (zona pellucida or perivitelline membrane).

Identifier: GO:0098595
Parent terms: is a cellular anatomical structure; part of extracellular region
Aspect: cellular component
Evidence codes: IDA direct assay

Genes annotated directly (1):
- Ovgp1 (oviductal glycoprotein 1): located in, IDA PMID:19808884
